FOXN1 (forkhead box N1)
Homo sapiens, ChEA3 tissue library, liver

Content: genes co-expressed with the factor in samples of this tissue

Co-expressed genes (300):
CCN5, BEGAIN, FOLR1, OR2Z1, CTC-295J13.3, HMX3, RP1-258N20.3, AC016717.1, WNT10B, PASD1, NYAP2, KCNJ18, KIF26A, SPMAP2, HNRNPA1P38, OR51B4, ALPI, AC138647.1, GLP2R, SPINK5, SPINK13, MUC12, IRS4, ART1, EEF1A2,
TEX36, RP6-24A23.6, RNF182, HOXC11, NKD2, AHRR, CRTC3, MFSD12, EIF1P4, CTD-2287O16.3, TBC1D28, TBX1, TRIP13, TMEM178B, RPL7P3, FOXL2, CTD-2228K2.2, HOXC13, CALHM3, IGFL1P1, SLC16A6, FTSJ1, CLPTM1L, SH3GL2, OR51M1,
AF277315.19, HORMAD1, MYO1E, RP11-810P12.1, SBK3, SEL1L2, FOXE1, KLHL35, SMC1A, DRGX, PTDSS2, OR51C1, DLX4, RP11-451F20.1, NUP160, SLC7A5, MN1, CCDC92B, CD55, HCN2, ALPP, OR51B3P, ZNF860, FBXL16, HUWE1,
SAMD11, HOXC10, IQGAP1, KIAA1549, ALPL, EN2, HOXA13, FAM81A, HPDL, ICE1, GIPC3, NPM1P9, SET, MCM2, EGFR, SPDL1, RP11-373E16.1, CIMAP1D, LLNLR-271C9.1, MYO10, CCDC166, AC092570.1, BCOR, BACE2, OR51B5,
LRFN4, CCT5, AC234582.1, POLA1, ANLN, RP11-622C24.1, HMG20B, OR51B2, OLR1, KRT80, AC005559.3, JPH3, CHCHD4P4, RP11-311H10.7, RP11-471M2.4, SLC6A7, CEP72, PODXL2, TCAM1P, PPEF1, FOXL2NB, SP9, SCML2P1, HOXC9, LRP8,
WHRN, KCNQ2, GART, OR51B8P, PDHA1, KCNK15, EIF2S3, PIK3C2B, LY6K, FZD10, CTC-360J11.4, PIWIL3, SLCO3A1, RP11-720N19.1, PKN3, RIBC2, MCIDAS, RP11-561C5.7, CEP55, NCAPD2, CREG2, RPL12, FOXF2, RPL7A, KCNJ12,
OLFML2A, RP5-878I13.2, TKT, PRC1, HNRNPA1P33, CELSR2, CTD-2356P16.6, CSE1L, TRABD2A, ARL14EPL, TEAD1, RFWD3, PALS1, NCR3LG1, MRPL35P1, MEOX1, CHML, RRM1, ZIC2, RP11-460N20.4, NUB1, ARTN, HMGN2P34, NPTX1, QSER1,
HS6ST3, MED14, ITPR1, GNAL, GPR156, RP11-736N17.9, SCARA5, CCT8, RNF212, HNRNPR, TIMELESS, NPHS1, PTCD2P2, C20orf141, GBX2, PLP2, AC090505.5, UHRF1, SNRNP200, NSUN2, IPO7, LLPAC-136A2.1, C5orf34, NCAPG2, CTD-3057O21.1,
RP3-435K13.1, RP11-429A20.2, NPM1, RBBP7, RP11-789L4.1, POLA2, LIMA1, PIERCE2, HECW1, PRMT7, RFC5, RP11-216L13.21, PCNAP4, OSBPL10, TUBB4BP3, OR8D1, PRSS21, CIZ1, LHX4, NIPA1, HNRNPU, OR51V1, RPL35, EYA4, CHRM4,
SSRP1, BASP1, COL6A4P1, DBF4B, TOGARAM2, RP11-20I20.1, RP11-40F6.1, RACGAP1, ODAD2, C2CD4C, INPPL1, UNG, IGF1R, SLC5A5, SNRPA1, AC104389.31, RAN, RPL6, RPS2, DNAAF5, SMC3, INCENP, HOXC6, STAT5B, TICRR,
PPP1R11P2, DMRTA2, PRELID3BP5, CH507-42P11.2, LPCAT1, FSTL4, SLF1, CT45A10, PPM1G, GDA, GPSM2, ART2P, NDC1, CTD-2008P7.5, SPIN1, FBN2, YBX1, LIMCH1, AC005033.6, SIM2, MGAT2P2, GTF3C4, BTBD3, RPL23AP78, MSLNL,
NUAK1, NHS, CACNA1B, SETSIP, SAGE1, CAD, TPX2, PABPC1, ECT2, RP11-360O19.1, KLF17, ZWILCH, TXLNG, IPO9, CHAF1A, TUBB4BP1, CARD14, NOLC1, PBK, MMP17, CUX1, RP11-269M20.2, RP11-157J24.1, RANP1, GOLGA8UP
